Transcription factor: ZBTB10 (zinc finger and BTB domain containing 10)
Species: Homo sapiens
Database: ChEA3 tissue library, osteoblast
Content: genes co-expressed with the factor in samples of this tissue

Co-expressed genes (300):
ZNF624, ATAD2B, SMAD4, MED13, TNKS2, CDC42BPA, ATF2, ANKRD50, BMPR1A, RAB33B, SHPRH, RALGAPA1, TRAPPC8, ARHGEF12, SNRK, ZYG11B, FAM135A, PIKFYVE, FRS2, RNF217, ZNF623, RNF180, ZNF81, DICER1, VPS13B,
WASHC4, N4BP2, B3GALNT2, ELK4, SETX, ACAP2, ZBTB37, HECTD1, RP11-113D6.10, MED13L, UBR2, JMY, CAPN7, ZRANB1, NHLRC2, TRIM13, SMG1, ZZZ3, USP34, PHF20L1, ZNF322, RB1CC1, SIKE1, FER, CUL5,
GSK3B, TDRD3, HECTD2, TET2, PDZD8, EPS15, MIB1, DMXL1, VPS50, ZNF33A, ATG2B, FAT4, MIER1, SGMS1, RBM12B, ZNF776, SKIC3, NUFIP2, LPP, CSPP1, EPC2, SEPSECS, ZNF615, ZNF570, ZNF548,
TRAPPC11, SNX13, KIDINS220, IARS1, IDE, RO60, ZFYVE16, RAB11FIP2, BCAT1, RAP2A, KMT2C, TBC1D12, THUMPD1, FBXL3, STAG1, NF1, PDS5A, SYDE2, SOS2, ZNF17, USP24, MICU3, USP45, ZNF181, ELF2,
XRN1, DCUN1D1, SLC16A7, ZNF708, ZNF652, ARMC8, CPLANE1, STAM2, CSNK1G3, ZBTB41, ZFAND4, USP9X, SPG11, GPC6, VPS13D, HMBOX1, KRABD2, BLTP1, AHR, ZSCAN23, BRWD1, UBE4A, HIPK3, MYO9A, MAN1A2,
DPP8, SCAF11, ATM, BRD10, ULK2, ZSCAN31, PTAR1, TAOK1, USP38, SPAST, ZNF236, OTULIN, RHOBTB1, HYCC2, EPC1, INO80D, MYNN, TBC1D5, DYM, NCKAP1, KIF27, ZNF800, JAK2, APPBP2, ZNF573,
PTPRG, RP11-484L7.2, ZNF197, FBXO3, NCOA2, ZNF221, DCAF10, ARHGAP12, DOP1A, EBF1, ZFP30, ZNF484, ANKIB1, ESYT2, ACSL3, ARHGAP5, SENP6, ZNF436, PLEKHM3, HMCN1, ZXDB, ZNF780B, SERAC1, WDR7, ZNF518A,
ZNF254, BNIP2, DSE, TMCC1, RAVER2, MORC3, FBXL4, COP1, CAMSAP2, PYGO1, ZNF529, PTPN13, RESF1, SETMAR, WDR35, CSDE1, TRPM7, ZBTB33, ZNF507, KLHL9, GNAQ, CASD1, PIK3C2A, ZBTB34, DDI2,
ZNF566, VPS54, ZC3H11A, ANKRD18EP, CFAP97, AC092881.1, PPM1A, MGA, TULP4, PTPN4, NAA30, RICTOR, HACE1, RNF19A, LPGAT1, JMJD1C, TECRL, GAB1, DCAF17, TTC39B, ZMYM4, ZNF644, MKLN1, MBNL1, TASOR,
SP3, TMEM106B, ZNF491, ERCC6L2, ECPAS, DNAJB14, ARHGAP21, SLC30A7, ZNF510, ROCK2, LNPEP, DENND4C, MON2, LATS1, UBR5, ZNF354C, ARID2, KLHL42, SLFN5, DENND1B, ZBTB14, LRRC37A16P, TBCEL, MID2, CGGBP1,
ANKRD13C, TMX2P1, ZMYM5, RANBP2, ZNF235, TOGARAM1, ZBED6, SEPTIN11, ADGB, GABPA, KDM5A, ATMIN, ARL5A, PANK3, HERC1, SRGAP2C, XPOT, PHC3, CMTR2, MYO1E, RAB30, TPP2, PTEN, CDH11, RBMS3,
ZNF638, RIF1, ZNF417, ZMYM2, PALS2, ZNF148, DPY19L3, ZNF260, RP11-64D22.1, MATCAP2, ETAA1, ZNF621, SOX4, DDX6, AC092835.2, FBXO25, ZNF398, SLC30A4, TTBK2, DNAJC13, MIER3, CPSF2, ZNF836, ZNF805, SLC66A3
